Organism: Mus musculus
Source: Gene Ontology annotations
Aspect: biological process
Evidence codes: IMP mutant phenotype

Genes annotated directly (2):
- Gpr65 (G-protein coupled receptor 65): involved in, IMP PMID:35668320
- Shb (src homology 2 domain-containing transforming protein B): acts upstream of or within, IMP PMID:24645804

Further genes annotated to more specific terms (24):
Nfkbid Il6 Anxa1 Rara Brd2 Opa1 Il4ra Hlx Irf1 Brd4 Prkcz Ep300 Mir326 Il18 Ccl19 Nfkbiz Ripk2 Il23a Tnfsf4 Malt1 Socs5 Nlrp3 Ccr7 Ccr2

GO term: positive regulation of T-helper cell differentiation
Any process that activates or increases the frequency, rate or extent of T-helper cell differentiation.
Identifier: GO:0045624
Synonyms: up regulation of T-helper cell differentiation; up-regulation of T-helper cell differentiation; upregulation of T-helper cell differentiation
Parent terms: is a positive regulation of CD4-positive, alpha-beta T cell differentiation; is a regulation of T-helper cell differentiation; is a positive regulation of immune response
Regulates: positively regulates T-helper cell differentiation
Child terms with annotated genes: positive regulation of T-helper 1 cell differentiation (8); positive regulation of T-helper 2 cell differentiation (7); positive regulation of T-helper 17 cell differentiation (10)
